# PCBP1

Organism: Homo sapiens
Source: miEAA, miRTarBase mature

microRNAs (33):
hsa-miR-100-5p hsa-miR-10a-3p hsa-miR-1180-3p hsa-miR-1296-5p hsa-miR-142-5p hsa-miR-21-5p hsa-miR-2681-3p hsa-miR-30c-1-3p hsa-miR-30c-2-3p hsa-miR-3682-3p hsa-miR-382-5p hsa-miR-3936 hsa-miR-3941 hsa-miR-423-5p hsa-miR-4321 hsa-miR-466 hsa-miR-4672 hsa-miR-4724-5p hsa-miR-4738-3p hsa-miR-4773 hsa-miR-490-3p hsa-miR-548at-5p hsa-miR-5590-3p hsa-miR-561-3p hsa-miR-5681a
hsa-miR-6731-5p hsa-miR-6768-5p hsa-miR-6788-5p hsa-miR-6871-5p hsa-miR-6878-5p hsa-miR-7846-3p hsa-miR-8085 hsa-miR-922
